Relations of Homo sapiens SIPA1L1 in curated interaction databases, through Pathway Commons

SIPA1L1 interacts with ACOT7 (BioGRID) [PMID 35008187]; ACTB (IntAct/BioGRID) [PMID 26496610, 34079125]; ACTR3 (BioGRID) [PMID 34079125]; AFDN (IntAct/BioGRID) [PMID 27173435, 34079125]; AGAP1 (IntAct/BioGRID) [PMID 27173435]; AMOT (BioGRID) [PMID 34079125]; ANKRD34A (IntAct/BioGRID) [PMID 27173435]; ATF2 (BIND) [PMID 15546613]; ATG16L1 (BioGRID) [PMID 37689310]; BCL6 (BioGRID) [PMID 35008187]; BTF3 (BioGRID) [PMID 33644029]; CAMSAP2 (IntAct/BioGRID) [PMID 27173435]; CBY1 (IntAct/BioGRID) [PMID 27173435]; CDC25B (IntAct/BioGRID) [PMID 27173435]; CDC25C (IntAct/BioGRID) [PMID 27173435]; CDK16 (IntAct/BioGRID) [PMID 27173435]; CDK9 (BioGRID) [PMID 26209609]; CEBPE (BIND/BioGRID/HPRD) [PMID 15588942]; CENPU (IntAct/BioGRID) [PMID 26496610]; CEP128 (IntAct/BioGRID) [PMID 26638075]; CEP135 (IntAct/BioGRID) [PMID 26638075, 34079125]; CEP63 (BioGRID) [PMID 24613305]; CFTR (IntAct) [PMID 31324722, 36012204]; CGN (IntAct/BioGRID) [PMID 27173435]; CTBP1 (IntAct) [PMID 31041561].
SIPA1L1 interacts with CTNNA1 (BioGRID) [PMID 34079125]; CTNNB1 (BioGRID) [PMID 27684187, 34079125]; CWC27 (BioGRID) [PMID 22939629]; DCLK1 (IntAct/BioGRID) [PMID 27173435]; DENND1A (IntAct/BioGRID) [PMID 27173435]; DENND4A (IntAct/BioGRID) [PMID 27173435]; DENND4C (IntAct/BioGRID) [PMID 27173435]; DEPDC1B (IntAct/BioGRID) [PMID 27173435]; DLG4 (IntAct/BioGRID/HPRD) [PMID 11502259, 21653829, 22117215, 28973854]; DSCAM (IntAct) [PMID 35914814]; DYRK1A (IntAct/BioGRID) [PMID 23602568, 30773093]; DYRK1B (IntAct/BioGRID) [PMID 23602568]; E2F1 (BIND) [PMID 11799067, 15706352, 15731768]; E2F2 (BIND) [PMID 15706352]; E2F3 (BIND) [PMID 15706352]; E2F4 (BIND/BioGRID) [PMID 11799067, 15525513, 15706352, 15782160, 35253629]; EDC3 (IntAct/BioGRID) [PMID 27173435]; EIF4E2 (IntAct/BioGRID) [PMID 27173435]; ELK4 (BIND) [PMID 9130707]; EPHA4 (IntAct) [PMID 31413325]; ESR1 (IntAct/BioGRID) [PMID 31527615]; ESR2 (BioGRID) [PMID 29509190]; FAM110A (IntAct/BioGRID) [PMID 27173435]; FAM110B (IntAct/BioGRID) [PMID 27173435]; FAM53C (IntAct/BioGRID) [PMID 27173435].
SIPA1L1 interacts with FBXW11 (BioGRID) [PMID 22017875, 25515538]; FKBP6 (IntAct/BioGRID) [PMID 26186194, 28514442, 33961781]; FMR1 (IntAct) [PMID 31413325]; G3BP1 (BioGRID) [PMID 26777405]; GAB2 (IntAct/BioGRID) [PMID 27173435]; GIGYF1 (IntAct/BioGRID) [PMID 27173435]; GIGYF2 (IntAct/BioGRID) [PMID 27173435]; GLDC (BioGRID) [PMID 34244482]; GSK3A (BioGRID) [PMID 36779422]; GSK3B (BioGRID) [PMID 36779422]; HDAC4 (IntAct/BioGRID) [PMID 27173435, 31040226]; HDAC7 (IntAct/BioGRID) [PMID 27173435]; HOOK2 (IntAct) [PMID 34882091]; INPP5E (IntAct/BioGRID) [PMID 27173435]; IQGAP1 (IntAct/BioGRID) [PMID 26496610]; JUN (BIND) [PMID 15546613]; KCTD3 (IntAct/BioGRID) [PMID 27173435]; KIF13B (IntAct/BioGRID) [PMID 27173435]; KIF1C (IntAct/BioGRID) [PMID 27173435]; KLHL2 (IntAct/BioGRID) [PMID 28514442, 33961781]; KRAS (BioGRID) [PMID 34079125]; KRT8 (BioGRID) [PMID 34079125]; KSR1 (IntAct/BioGRID) [PMID 27173435]; LARP1 (IntAct/BioGRID) [PMID 27173435]; LATS1 (BioGRID) [PMID 34079125].
SIPA1L1 interacts with LATS2 (BioGRID) [PMID 24255178]; LIMA1 (IntAct/BioGRID) [PMID 27173435]; LPIN3 (IntAct/BioGRID) [PMID 27173435]; LRFN1 (IntAct/BioGRID) [PMID 27173435]; LZTS2 (IntAct/BioGRID) [PMID 26186194, 28514442, 29395067, 33961781]; LZTS3 (BioGRID) [PMID 33961781]; MAGI1 (IntAct/BioGRID) [PMID 27173435]; MAP3K21 (IntAct/BioGRID) [PMID 27173435]; MAPKAP1 (IntAct/BioGRID) [PMID 27173435]; MAST3 (IntAct/BioGRID) [PMID 27173435]; MCM7 (IntAct) [PMID 23764002]; MELK (IntAct/BioGRID) [PMID 27173435]; MIF (BioGRID) [PMID 35271311]; MKI67 (IntAct/BioGRID) [PMID 26949251]; MOB3C (BioGRID) [PMID 37536630]; MRM1 (BioGRID) [PMID 33961781]; MYO19 (IntAct/BioGRID) [PMID 26496610]; MYO6 (IntAct/BioGRID) [PMID 29467281]; NADK (IntAct/BioGRID) [PMID 27173435]; NAV1 (IntAct/BioGRID) [PMID 27173435]; NF1 (IntAct/BioGRID) [PMID 27173435]; NIN (BioGRID) [PMID 28718761]; NINL (IntAct/BioGRID) [PMID 26638075]; NRXN1 (IntAct/BioGRID/HPRD) [PMID 12421765]; NUDT21 (BioGRID) [PMID 22939629].
SIPA1L1 interacts with OCLN (BioGRID) [PMID 34079125]; ODF2 (IntAct/BioGRID) [PMID 26638075]; OSBPL6 (IntAct/BioGRID) [PMID 27173435]; OVOL2 (BioGRID) [PMID 35896951]; PARD3 (BioGRID) [PMID 34079125]; PHLDB2 (IntAct/BioGRID) [PMID 27173435]; PIK3CA (IntAct) [PMID 34591642]; PIP (BioGRID) [PMID 33961781]; PKHD1 (BioGRID) [PMID 34079125]; PLEKHA4 (BioGRID) [PMID 31091453]; PLEKHA5 (IntAct/BioGRID) [PMID 27173435]; PLEKHA7 (IntAct/BioGRID) [PMID 27173435]; PPM1H (IntAct/BioGRID) [PMID 27173435]; PTPN13 (IntAct/BioGRID) [PMID 27173435]; PTPN14 (IntAct/BioGRID) [PMID 27173435]; RAB3IP (IntAct/BioGRID) [PMID 27173435]; RALGPS2 (IntAct/BioGRID) [PMID 27173435]; RASAL2 (IntAct/BioGRID) [PMID 27173435]; RBL2 (BIND) [PMID 15525513]; RHOB (BioGRID) [PMID 34079125]; RPGRIP1L (IntAct/BioGRID) [PMID 26638075]; RPTOR (IntAct/BioGRID) [PMID 27173435]; RTKN (IntAct/BioGRID) [PMID 27173435]; SAMD4B (BioGRID) [PMID 29395067]; SASS6 (BioGRID) [PMID 34079125].
SIPA1L1 interacts with SEPTIN10 (BioGRID) [PMID 34079125]; SFN (IntAct/BioGRID) [PMID 15778465, 36931259]; SH3BP4 (IntAct/BioGRID) [PMID 27173435]; SH3PXD2A (IntAct/BioGRID) [PMID 27173435]; SH3RF3 (IntAct/BioGRID) [PMID 27173435]; SIPA1L2 (BioGRID) [PMID 33961781]; SIPA1L3 (BioGRID) [PMID 33961781]; SMYD3 (BIND) [PMID 15235609]; SOX2 (BioGRID) [PMID 34732716]; SPDL1 (BioGRID) [PMID 30258100]; SPSB4 (BioGRID) [PMID 33961781]; SRF (BIND) [PMID 15610731]; SRGAP2 (IntAct/BioGRID) [PMID 27173435]; SRSF12 (IntAct/BioGRID) [PMID 27173435]; STAMBPL1 (IntAct/BioGRID) [PMID 28514442, 33961781]; STARD13 (IntAct/BioGRID) [PMID 27173435]; SYDE1 (IntAct/BioGRID) [PMID 27173435]; SYNE3 (BioGRID) [PMID 34079125]; SYNPO (IntAct/BioGRID) [PMID 26496610]; TANC2 (IntAct/BioGRID) [PMID 27173435]; TBC1D25 (IntAct/BioGRID) [PMID 27173435]; TESK2 (IntAct/BioGRID) [PMID 27173435]; TIAM1 (IntAct/BioGRID) [PMID 27173435]; TJP1 (BioGRID) [PMID 34079125]; TJP2 (BioGRID) [PMID 34079125].
SIPA1L1 interacts with TNIP2 (BioGRID) [PMID 27609421]; TRIM37 (BioGRID) [PMID 32908313]; TRIM66 (BioGRID) [PMID 31753913]; TRIM67 (BioGRID) [PMID 33378226, 36215168]; TRIM9 (BioGRID) [PMID 33378226]; TSSK2 (BioGRID) [PMID 22939629]; USP11 (IntAct/BioGRID) [PMID 19615732]; USP21 (IntAct/BioGRID) [PMID 27173435]; VASP (BioGRID) [PMID 34079125]; VIRMA (BioGRID) [PMID 29507755]; VMP1 (IntAct/BioGRID) [PMID 30833792]; VPS33B (BioGRID) [PMID 29778605]; WDR83 (IntAct/BioGRID) [PMID 26186194, 28514442, 33961781]; YWHAB (IntAct/BioGRID) [PMID 28514442, 33961781, 35271311, 36931259]; YWHAE (IntAct/BioGRID) [PMID 36931259]; YWHAG (IntAct/BioGRID) [PMID 28514442, 33961781, 35271311, 36931259]; YWHAH (IntAct/BioGRID) [PMID 28514442, 33961781, 36931259]; YWHAQ (IntAct/BioGRID) [PMID 28514442, 33961781, 36931259]; YWHAZ (IntAct/BioGRID) [PMID 28514442, 33961781, 36931259]; ZBTB21 (IntAct/BioGRID) [PMID 27173435]; ZNF638 (IntAct/BioGRID) [PMID 27173435]; ZRANB1 (BioGRID) [PMID 33853758]; ZYX (BioGRID) [PMID 34079125].